# PMC9005964-DataSheet 1.xlsx-Sheet1-JAK2 JAK2

Organism: Homo sapiens
Source: Enrichr library Rummagene kinases
Set type: gene sets mined from supplementary tables of open-access papers
Resource: https://rummagene.com/

Genes (10):
CCNB1, TP53, VWF, ELOB, FZD4, MAP3K7, JAK2, RHOT2, CFLAR, JUN

Study: PMC9005964
